# neurodevelopmental disorder with early-onset seizures, facial dysmorphism, and behavioral abnormalities

Organism: Xenopus tropicalis
Source: Alliance of Genome Resources disease annotations
Evidence codes: IEA electronic annotation

An autosomal dominant intellectual developmental disorder characterized by mildly to severely impaired intellectual development, febrile seizures or epilepsy, facial dysmorphism, and behavioral abnormalities that has material basis in heterozygous mutation in the KLHL20 gene on chromosome 1q25.

Associated genes (1):
- klhl20 (kelch like family member 20): implicated via orthology, IEA based on KLHL20 (Hsa)

Identifier: DOID:0070713
Synonyms: NEDSZFB
Parent terms: is a autosomal dominant intellectual developmental disorder
